# S-117

Organism: Homo sapiens
Source: Harmonizome dataset GDSC Cell Line Gene Expression Profiles
Set type: cell line
Association: gene-cell line associations by differential expression of gene across cell lines
Measurement: gene expression by microarray

High expression (193):
FIG4, HEBP1, SMYD3, AGPAT4, GTF2H5, CUL7, SNTA1, ATOSB, BABAM2, NPC1, LHCGR, DOK1, CYRIA, CCN5, UBXN6, ERCC2, MMP2, NUDT4, SNTB2, KCNH4, KCNIP1, ZZZ3, HOMER2, UCP1, EEA1,
HCG9, ACTA2, TLN1, ADGRL4, ALK, BOK, TTC4, CAPG, TPM2, NME7, WNT2B, PDZD7, PLXDC1, TRIP10, TMSB10, BCAR3, BRD7, FTH1, TESK1, LRRC8E, KRTAP5-8, SH3GLB1, CLTC, ZNRF4, MMP14,
EFHC1, KCNJ15, CLEC1B, OLFML2B, SIRT2, HRK, EIF3FP2, PALMD, MME, CRISP1, CIAO2B, P2RY4, MT1H, PTP4A2, RARRES2, CD70, PDE10A, ABL2, FPR1, G0S2, ENPP2, CHAT, NOTCH2, GREM1, HMOX1,
TLN2, TPM4, WIPI1, AK5, PDLIM7, EIF5A2, HIGD1B, RGS3, DPP4, S100A1, YBX1, SLC22A14, OR3A1, MT1X, AARS1, DLGAP4, MAP1LC3C, KLF7, SYNC, CLTA, SLC12A8, RWDD1, DYNC1LI2, SNPH, IFNW1,
DALRD3, GRHPR, RBMS3, PTGDR, PTPN14, PLIN2, FSHR, ZNF197, MYH9, NUDT21, ITGB1BP1, LRP12, MT2A, RBM17, ADAMTS2, ACTR1A, ARL2BP, PSG1, CHRDL1, SDHB, SHBG, TNNI3K, HIF1A, MICU1, NHERF4,
NFKBIL1, CTSB, SUCLG2, RTCA, LHFPL2, RRAGA, TMPRSS15, ICOSLG, BAALC, VAC14, ATP1A2, ACTG1, KIFC3, LRRFIP2, MICA, SMAP1, KANK2, PLEKHF1, NOTCH2NLA, FBXL5, CCR1, COLEC10, ADGRE1, HCFC1R1, OR10H2,
ITGA5, HAUS6, KHDRBS3, PRKAG2, USP32, CNTN6, SEC23A, CLDN16, ADAMTSL3, GOLGA4, COL6A2, ARFGAP3, ERGIC3, RAB11FIP5, PGPEP1, THY1, FLG, HSF2BP, SAR1A, FTL, LEPROT, PMCHL1, SPAM1, KDELR2, CD40LG,
STN1, PBX3, KLF3, ATOH1, PTGFR, HRH4, LOC51145, PAX8, ADAM12, AJAP1, PIGK, SPEG, EIF3I, CRELD1, TINF2, HEXB, KCNK3, CCSER2

Low expression (204):
NDUFS1, DDX52, LMBR1L, MTRR, ACAT2, OR7E156P, FANCA, TARDBP, ZNF207, USP39, EED, TRA2B, SON, TOE1, NUP58, BRCA2, SLC7A5, CCNE1, SPCS2, CCP110, STAU2, DNAJA3, KYAT1, ICAM4, GATC,
DHX9, UBE4A, TRAPPC2, PTCH1, OR2F1, ANKRD26, ITFG2, AGPAT2, RAD1, NUBP2, TMEM80, POLR3B, SKP2, TIAM1, NIPBL, XIAP, GOLPH3, RMI1, SEC22A, USP20, ZBTB35, TSR2, WDR76, ZDHHC4, PDE8B,
LRRC37A, ARFGAP2, ZNF263, CDK12, FAM135A, RFC3, THUMPD1, MYO1F, H2AC11, MRM2, IFT74, GLYR1, METTL16, AASDHPPT, SCAMP5, CRCP, IPPK, APRT, KPTN, MED1, TOR1A, TFDP1, CELSR3, FLRT3, OR2B2,
ADAP2, AHSA2P, STRN, IKBKB, ZFR, UBAC1, ERO1B, SLC31A2, HMBS, MYCBP, HELLS, UBE2G2, YEATS2, PPP6R3, SEPHS2, PSME3, ENO3, SNIP1, PDE4A, ANP32A, DROSHA, COMT, MMACHC, PCSK6, LPAR2,
ADAM5, HOXD11, BFSP1, ATP2A2, RRP1B, DCTPP1, MNX1, RNF121, TMPO, PTGES2, FKTN, SLC31A1, SRRT, GRIP2, RMND5B, DHX15, SORBS1, SNX11, LUC7L3, PPCDC, NHLRC2, EIF4E, LRP2, ZKSCAN7, LSR,
ARRB2, GAR1, RBM19, POLA1, GTF3C5, KCTD15, IFT20, TIPIN, ALG8, GPX2, COQ4, NCOR1, MICOS10P1, AP3B2, U2AF1, TRAPPC4, POLD3, ZNF324B, SMTN, GYPA, ERI2, ADH5, SHPK, DERA, ADAR,
MAP3K15, POLR3K, ZNF609, TIMM8B, FANCL, WDR25, HOXA6, TCF25, DLEU1, CHST7, RUVBL1, USP18, NFATC2IP, CDK13, SOX5, FBXL14, ETNK2, ZSCAN5A, ZNF480, ZNF185, TCHH, MPDU1, LRCH4, PFAS, CCDC90B,
BRAF, TRIM62, LYL1, MCCC2, PLD2, TMUB2, ARPC5L, MASP2, EMX1, PAQR4, GINS2, PDCD6, PRIM2, RBM8A, MRE11, FUBP3, PLAA, TMEM135, GAPVD1, MRPL16, H2BC21, MTMR6, GABRG2, SLC11A1, SH3TC1,
VAV3, EIF1AY, PARG, NSMCE2
